microRNA set: inositol 5-diphosphate pentakisphosphate 5-kinase activity (GO:0052836)
Species: Homo sapiens
Database: miEAA, GO Annotations indirect mature

microRNAs (150):
hsa-let-7b-5p, hsa-let-7c-5p, hsa-miR-1-3p, hsa-miR-1207-5p, hsa-miR-1233-5p, hsa-miR-1245b-5p, hsa-miR-1248, hsa-miR-1249-5p, hsa-miR-125a-3p, hsa-miR-125a-5p, hsa-miR-125b-5p, hsa-miR-1260a, hsa-miR-1260b, hsa-miR-1264, hsa-miR-1273h-5p, hsa-miR-1296-3p, hsa-miR-1321, hsa-miR-1324, hsa-miR-133a-3p, hsa-miR-142-3p, hsa-miR-149-3p, hsa-miR-150-5p, hsa-miR-152-5p, hsa-miR-17-3p, hsa-miR-185-5p,
hsa-miR-186-3p, hsa-miR-188-3p, hsa-miR-18a-3p, hsa-miR-1914-3p, hsa-miR-1915-3p, hsa-miR-194-3p, hsa-miR-30a-5p, hsa-miR-30b-3p, hsa-miR-30b-5p, hsa-miR-30c-5p, hsa-miR-30d-5p, hsa-miR-30e-5p, hsa-miR-3125, hsa-miR-3127-3p, hsa-miR-3142, hsa-miR-3156-3p, hsa-miR-3166, hsa-miR-3179, hsa-miR-3202, hsa-miR-330-5p, hsa-miR-342-5p, hsa-miR-361-3p, hsa-miR-3667-3p, hsa-miR-3674, hsa-miR-3675-5p,
hsa-miR-3677-5p, hsa-miR-3679-3p, hsa-miR-3689a-3p, hsa-miR-3689b-3p, hsa-miR-3689c, hsa-miR-3916, hsa-miR-3936, hsa-miR-4270, hsa-miR-4276, hsa-miR-4281, hsa-miR-4286, hsa-miR-4292, hsa-miR-4297, hsa-miR-4306, hsa-miR-4308, hsa-miR-4314, hsa-miR-4423-3p, hsa-miR-4441, hsa-miR-4476, hsa-miR-4503, hsa-miR-4510, hsa-miR-4519, hsa-miR-4644, hsa-miR-4650-5p, hsa-miR-4651,
hsa-miR-4664-5p, hsa-miR-4667-5p, hsa-miR-4668-3p, hsa-miR-4700-5p, hsa-miR-4726-3p, hsa-miR-4728-5p, hsa-miR-4739, hsa-miR-4756-5p, hsa-miR-4763-3p, hsa-miR-4763-5p, hsa-miR-486-3p, hsa-miR-5192, hsa-miR-5194, hsa-miR-5581-5p, hsa-miR-5693, hsa-miR-605-5p, hsa-miR-6073, hsa-miR-608, hsa-miR-6127, hsa-miR-6129, hsa-miR-6130, hsa-miR-6133, hsa-miR-615-5p, hsa-miR-637, hsa-miR-6499-3p,
hsa-miR-6510-3p, hsa-miR-6721-5p, hsa-miR-6737-5p, hsa-miR-6738-5p, hsa-miR-6742-5p, hsa-miR-6747-5p, hsa-miR-6749-3p, hsa-miR-6754-5p, hsa-miR-6756-3p, hsa-miR-6756-5p, hsa-miR-6757-3p, hsa-miR-6758-5p, hsa-miR-6760-5p, hsa-miR-6764-5p, hsa-miR-6766-5p, hsa-miR-6777-3p, hsa-miR-6778-5p, hsa-miR-6779-5p, hsa-miR-6780a-3p, hsa-miR-6780a-5p, hsa-miR-6782-5p, hsa-miR-6785-5p, hsa-miR-6791-5p, hsa-miR-6792-5p, hsa-miR-6797-5p,
hsa-miR-6799-5p, hsa-miR-6812-5p, hsa-miR-6819-5p, hsa-miR-6840-3p, hsa-miR-6844, hsa-miR-6856-5p, hsa-miR-6859-5p, hsa-miR-6873-5p, hsa-miR-6876-5p, hsa-miR-6878-5p, hsa-miR-6881-3p, hsa-miR-6883-5p, hsa-miR-6894-3p, hsa-miR-7106-5p, hsa-miR-7111-3p, hsa-miR-7152-3p, hsa-miR-7155-5p, hsa-miR-744-5p, hsa-miR-7704, hsa-miR-7856-5p, hsa-miR-8089, hsa-miR-877-3p, hsa-miR-92a-2-5p, hsa-miR-93-5p, hsa-miR-98-5p
